# mmu-miR-3963

Organism: Mus musculus
Source: DIANA-TarBase v9

Targets supported by HITS-CLIP (2):
Il2ra Socs1
